# positive regulation of cell cycle (GO:0045787)

Organism: Homo sapiens
Source: miEAA, GO Annotations indirect mature

microRNAs (546):
hsa-let-7a-2-3p, hsa-let-7a-5p, hsa-let-7b-5p, hsa-let-7c-3p, hsa-let-7c-5p, hsa-let-7g-3p, hsa-miR-1-3p, hsa-miR-100-5p, hsa-miR-101-3p, hsa-miR-103a-3p, hsa-miR-106a-3p, hsa-miR-106b-5p, hsa-miR-10a-5p, hsa-miR-10b-5p, hsa-miR-1178-3p, hsa-miR-1178-5p, hsa-miR-1206, hsa-miR-1207-5p, hsa-miR-122-5p, hsa-miR-1225-3p, hsa-miR-1226-3p, hsa-miR-1227-3p, hsa-miR-1228-3p, hsa-miR-1228-5p, hsa-miR-1233-5p,
hsa-miR-1237-5p, hsa-miR-124-3p, hsa-miR-1245b-3p, hsa-miR-1247-3p, hsa-miR-1249-5p, hsa-miR-1252-3p, hsa-miR-1253, hsa-miR-125a-5p, hsa-miR-125b-5p, hsa-miR-126-3p, hsa-miR-1262, hsa-miR-1266-5p, hsa-miR-1270, hsa-miR-1273h-5p, hsa-miR-1275, hsa-miR-1277-5p, hsa-miR-128-3p, hsa-miR-1285-3p, hsa-miR-1296-5p, hsa-miR-1306-5p, hsa-miR-130a-3p, hsa-miR-130b-3p, hsa-miR-130b-5p, hsa-miR-1321, hsa-miR-1343-3p,
hsa-miR-137-3p, hsa-miR-138-5p, hsa-miR-139-3p, hsa-miR-141-3p, hsa-miR-142-5p, hsa-miR-145-5p, hsa-miR-148a-3p, hsa-miR-148a-5p, hsa-miR-148b-3p, hsa-miR-149-3p, hsa-miR-149-5p, hsa-miR-153-5p, hsa-miR-155-5p, hsa-miR-15a-5p, hsa-miR-15b-5p, hsa-miR-16-5p, hsa-miR-17-5p, hsa-miR-181a-5p, hsa-miR-182-5p, hsa-miR-1827, hsa-miR-183-5p, hsa-miR-186-5p, hsa-miR-187-3p, hsa-miR-1908-5p, hsa-miR-1909-3p,
hsa-miR-190a-3p, hsa-miR-191-3p, hsa-miR-1910-3p, hsa-miR-1910-5p, hsa-miR-1914-3p, hsa-miR-193a-3p, hsa-miR-193b-3p, hsa-miR-193b-5p, hsa-miR-194-3p, hsa-miR-195-5p, hsa-miR-196a-3p, hsa-miR-197-3p, hsa-miR-198, hsa-miR-199a-5p, hsa-miR-19a-3p, hsa-miR-19b-1-5p, hsa-miR-19b-3p, hsa-miR-200a-3p, hsa-miR-202-3p, hsa-miR-203a-3p, hsa-miR-203a-5p, hsa-miR-203b-3p, hsa-miR-206, hsa-miR-20a-5p, hsa-miR-20b-5p,
hsa-miR-21-5p, hsa-miR-2110, hsa-miR-216a-5p, hsa-miR-218-5p, hsa-miR-219b-5p, hsa-miR-22-3p, hsa-miR-221-3p, hsa-miR-222-3p, hsa-miR-223-5p, hsa-miR-2278, hsa-miR-23a-3p, hsa-miR-23a-5p, hsa-miR-23b-3p, hsa-miR-23b-5p, hsa-miR-24-3p, hsa-miR-2467-3p, hsa-miR-2681-5p, hsa-miR-26a-5p, hsa-miR-26b-5p, hsa-miR-27a-3p, hsa-miR-27b-3p, hsa-miR-297, hsa-miR-29b-3p, hsa-miR-29c-3p, hsa-miR-301a-3p,
hsa-miR-301b-3p, hsa-miR-302c-5p, hsa-miR-3065-5p, hsa-miR-30a-5p, hsa-miR-30b-3p, hsa-miR-30c-1-3p, hsa-miR-30c-2-3p, hsa-miR-30c-5p, hsa-miR-3116, hsa-miR-3119, hsa-miR-3121-3p, hsa-miR-3124-3p, hsa-miR-3135b, hsa-miR-3141, hsa-miR-3148, hsa-miR-3160-3p, hsa-miR-3162-3p, hsa-miR-3170, hsa-miR-3173-3p, hsa-miR-3175, hsa-miR-3179, hsa-miR-3187-3p, hsa-miR-3187-5p, hsa-miR-320a-3p, hsa-miR-323a-3p,
hsa-miR-324-3p, hsa-miR-329-3p, hsa-miR-335-5p, hsa-miR-339-5p, hsa-miR-342-3p, hsa-miR-345-5p, hsa-miR-34b-3p, hsa-miR-3606-3p, hsa-miR-3609, hsa-miR-3614-5p, hsa-miR-3616-5p, hsa-miR-362-3p, hsa-miR-3620-3p, hsa-miR-3622a-3p, hsa-miR-3622b-3p, hsa-miR-3646, hsa-miR-3652, hsa-miR-3661, hsa-miR-3662, hsa-miR-3664-3p, hsa-miR-3666, hsa-miR-3675-3p, hsa-miR-3679-3p, hsa-miR-3685, hsa-miR-3689a-3p,
hsa-miR-3689b-3p, hsa-miR-3689c, hsa-miR-3690, hsa-miR-3692-3p, hsa-miR-3714, hsa-miR-375-3p, hsa-miR-377-3p, hsa-miR-377-5p, hsa-miR-378a-3p, hsa-miR-378b, hsa-miR-378c, hsa-miR-378d, hsa-miR-378e, hsa-miR-378f, hsa-miR-378h, hsa-miR-378i, hsa-miR-383-3p, hsa-miR-3918, hsa-miR-3924, hsa-miR-3925-3p, hsa-miR-3926, hsa-miR-3929, hsa-miR-3941, hsa-miR-3973, hsa-miR-410-3p,
hsa-miR-411-5p, hsa-miR-412-3p, hsa-miR-422a, hsa-miR-423-3p, hsa-miR-423-5p, hsa-miR-424-5p, hsa-miR-4252, hsa-miR-4256, hsa-miR-4257, hsa-miR-4271, hsa-miR-4282, hsa-miR-4295, hsa-miR-4311, hsa-miR-4330, hsa-miR-4421, hsa-miR-4428, hsa-miR-4430, hsa-miR-4432, hsa-miR-4433b-3p, hsa-miR-4435, hsa-miR-4436b-5p, hsa-miR-4446-5p, hsa-miR-4447, hsa-miR-4468, hsa-miR-4470,
hsa-miR-4472, hsa-miR-4476, hsa-miR-4478, hsa-miR-4480, hsa-miR-4487, hsa-miR-4488, hsa-miR-4501, hsa-miR-4502, hsa-miR-4510, hsa-miR-4518, hsa-miR-452-3p, hsa-miR-4524a-3p, hsa-miR-4524a-5p, hsa-miR-4524b-5p, hsa-miR-4525, hsa-miR-4531, hsa-miR-4533, hsa-miR-4534, hsa-miR-454-3p, hsa-miR-454-5p, hsa-miR-455-3p, hsa-miR-4632-3p, hsa-miR-4635, hsa-miR-4649-3p, hsa-miR-4651,
hsa-miR-466, hsa-miR-4662a-5p, hsa-miR-4665-5p, hsa-miR-4666a-5p, hsa-miR-4668-5p, hsa-miR-4672, hsa-miR-4680-5p, hsa-miR-4684-5p, hsa-miR-4685-5p, hsa-miR-4691-5p, hsa-miR-4693-3p, hsa-miR-4697-5p, hsa-miR-4699-3p, hsa-miR-4701-3p, hsa-miR-4701-5p, hsa-miR-4705, hsa-miR-4706, hsa-miR-4719, hsa-miR-4722-3p, hsa-miR-4722-5p, hsa-miR-4723-5p, hsa-miR-4725-3p, hsa-miR-4728-5p, hsa-miR-4731-3p, hsa-miR-4731-5p,
hsa-miR-4733-3p, hsa-miR-4739, hsa-miR-4740-3p, hsa-miR-4742-3p, hsa-miR-4747-5p, hsa-miR-4749-5p, hsa-miR-4753-3p, hsa-miR-4756-5p, hsa-miR-4763-3p, hsa-miR-4768-3p, hsa-miR-4768-5p, hsa-miR-4779, hsa-miR-4781-5p, hsa-miR-4787-3p, hsa-miR-4789-3p, hsa-miR-4793-3p, hsa-miR-4795-5p, hsa-miR-4796-3p, hsa-miR-4801, hsa-miR-484, hsa-miR-485-5p, hsa-miR-486-3p, hsa-miR-488-3p, hsa-miR-489-3p, hsa-miR-493-3p,
hsa-miR-493-5p, hsa-miR-495-3p, hsa-miR-496, hsa-miR-497-5p, hsa-miR-5009-5p, hsa-miR-5010-3p, hsa-miR-5010-5p, hsa-miR-5011-5p, hsa-miR-503-5p, hsa-miR-504-3p, hsa-miR-505-3p, hsa-miR-508-5p, hsa-miR-5092, hsa-miR-510-3p, hsa-miR-511-5p, hsa-miR-513a-3p, hsa-miR-513b-3p, hsa-miR-513c-3p, hsa-miR-514a-3p, hsa-miR-514b-3p, hsa-miR-515-5p, hsa-miR-516a-5p, hsa-miR-5189-5p, hsa-miR-5192, hsa-miR-5194,
hsa-miR-5196-5p, hsa-miR-5197-3p, hsa-miR-5197-5p, hsa-miR-519d-3p, hsa-miR-519e-5p, hsa-miR-520g-3p, hsa-miR-520h, hsa-miR-526b-5p, hsa-miR-541-3p, hsa-miR-542-3p, hsa-miR-548aa, hsa-miR-548ac, hsa-miR-548ae-3p, hsa-miR-548ah-3p, hsa-miR-548ah-5p, hsa-miR-548aj-3p, hsa-miR-548am-3p, hsa-miR-548ap-3p, hsa-miR-548aq-3p, hsa-miR-548as-3p, hsa-miR-548at-3p, hsa-miR-548ay-3p, hsa-miR-548az-5p, hsa-miR-548bb-3p, hsa-miR-548c-3p,
hsa-miR-548d-3p, hsa-miR-548h-3p, hsa-miR-548j-3p, hsa-miR-548l, hsa-miR-548s, hsa-miR-548t-3p, hsa-miR-548t-5p, hsa-miR-548u, hsa-miR-548x-3p, hsa-miR-548z, hsa-miR-549a-3p, hsa-miR-550b-2-5p, hsa-miR-5571-5p, hsa-miR-558, hsa-miR-5580-5p, hsa-miR-5587-5p, hsa-miR-5589-3p, hsa-miR-5589-5p, hsa-miR-567, hsa-miR-5681a, hsa-miR-5688, hsa-miR-5698, hsa-miR-5699-3p, hsa-miR-573, hsa-miR-574-5p,
hsa-miR-578, hsa-miR-579-3p, hsa-miR-580-5p, hsa-miR-582-5p, hsa-miR-588, hsa-miR-590-3p, hsa-miR-593-3p, hsa-miR-603, hsa-miR-605-3p, hsa-miR-6074, hsa-miR-608, hsa-miR-6083, hsa-miR-6086, hsa-miR-612, hsa-miR-6124, hsa-miR-6126, hsa-miR-6127, hsa-miR-6129, hsa-miR-6130, hsa-miR-6133, hsa-miR-6134, hsa-miR-615-3p, hsa-miR-617, hsa-miR-619-3p, hsa-miR-620,
hsa-miR-622, hsa-miR-625-5p, hsa-miR-628-3p, hsa-miR-631, hsa-miR-637, hsa-miR-646, hsa-miR-6499-3p, hsa-miR-6500-3p, hsa-miR-6504-3p, hsa-miR-6505-3p, hsa-miR-6507-3p, hsa-miR-6507-5p, hsa-miR-6509-3p, hsa-miR-6511a-5p, hsa-miR-6512-3p, hsa-miR-6516-5p, hsa-miR-652-5p, hsa-miR-654-5p, hsa-miR-661, hsa-miR-663a, hsa-miR-664b-3p, hsa-miR-665, hsa-miR-670-5p, hsa-miR-6716-3p, hsa-miR-6720-5p,
hsa-miR-6721-5p, hsa-miR-6722-3p, hsa-miR-6727-3p, hsa-miR-6731-5p, hsa-miR-6732-3p, hsa-miR-6732-5p, hsa-miR-6736-3p, hsa-miR-6736-5p, hsa-miR-6738-5p, hsa-miR-6739-5p, hsa-miR-6740-3p, hsa-miR-6741-5p, hsa-miR-6742-3p, hsa-miR-675-3p, hsa-miR-6752-3p, hsa-miR-6752-5p, hsa-miR-6756-5p, hsa-miR-6765-3p, hsa-miR-6766-5p, hsa-miR-6771-3p, hsa-miR-6774-3p, hsa-miR-6776-5p, hsa-miR-6777-5p, hsa-miR-6778-5p, hsa-miR-6779-5p,
hsa-miR-6780a-5p, hsa-miR-6780b-5p, hsa-miR-6782-5p, hsa-miR-6783-3p, hsa-miR-6783-5p, hsa-miR-6785-5p, hsa-miR-6787-3p, hsa-miR-6787-5p, hsa-miR-6788-5p, hsa-miR-6792-3p, hsa-miR-6797-5p, hsa-miR-6799-5p, hsa-miR-6800-3p, hsa-miR-6802-3p, hsa-miR-6804-5p, hsa-miR-6807-5p, hsa-miR-6808-5p, hsa-miR-6817-3p, hsa-miR-6818-3p, hsa-miR-6820-5p, hsa-miR-6825-5p, hsa-miR-6826-3p, hsa-miR-6832-3p, hsa-miR-6832-5p, hsa-miR-6833-3p,
hsa-miR-6837-5p, hsa-miR-6838-3p, hsa-miR-6838-5p, hsa-miR-6840-3p, hsa-miR-6842-5p, hsa-miR-6844, hsa-miR-6846-5p, hsa-miR-6847-3p, hsa-miR-6848-5p, hsa-miR-6849-3p, hsa-miR-6852-5p, hsa-miR-6855-5p, hsa-miR-6860, hsa-miR-6864-5p, hsa-miR-6865-3p, hsa-miR-6867-5p, hsa-miR-6868-5p, hsa-miR-6870-5p, hsa-miR-6873-3p, hsa-miR-6876-5p, hsa-miR-6878-5p, hsa-miR-6882-5p, hsa-miR-6883-5p, hsa-miR-6884-5p, hsa-miR-6889-5p,
hsa-miR-6890-5p, hsa-miR-6891-5p, hsa-miR-6893-5p, hsa-miR-6894-5p, hsa-miR-6895-3p, hsa-miR-6895-5p, hsa-miR-7-5p, hsa-miR-7106-3p, hsa-miR-7106-5p, hsa-miR-7108-3p, hsa-miR-7110-3p, hsa-miR-7110-5p, hsa-miR-7111-5p, hsa-miR-7113-5p, hsa-miR-7154-3p, hsa-miR-7158-3p, hsa-miR-7158-5p, hsa-miR-7160-5p, hsa-miR-7161-5p, hsa-miR-759, hsa-miR-765, hsa-miR-766-3p, hsa-miR-766-5p, hsa-miR-7703, hsa-miR-7847-3p,
hsa-miR-7977, hsa-miR-8058, hsa-miR-8064, hsa-miR-8070, hsa-miR-8085, hsa-miR-8485, hsa-miR-875-3p, hsa-miR-876-3p, hsa-miR-877-5p, hsa-miR-885-3p, hsa-miR-885-5p, hsa-miR-888-5p, hsa-miR-92a-2-5p, hsa-miR-92a-3p, hsa-miR-92b-5p, hsa-miR-93-5p, hsa-miR-939-3p, hsa-miR-940, hsa-miR-942-3p, hsa-miR-95-5p, hsa-miR-99b-5p
